Organism: Mus musculus
Source: Mouse Genome Informatics, Mammalian Phenotype annotations of single-gene genotypes

Genes whose perturbation gives this phenotype (3):
- Cd36 (CD36 molecule): Cd36<tm1Mfe>/Cd36<tm1Mfe> PMID:17507371
- Clock (clock circadian regulator): Clock<m1Jt>/Clock<m1Jt> PMID:19387090
- Ddi2 (DNA-damage inducible protein 2): Rsc1a1<tm1Koep>/Rsc1a1<tm1Koep> PMID:15601832

Phenotype: increased intestinal glucose absorption
increased ability of the small intestine to absorb glucose into the bloodstream
Identifier: MP:0013758
Parent terms: is a abnormal intestinal glucose absorption
